Gene set: ZNF610
Species: Homo sapiens
Database: Enrichr library Enrichr Submissions TF-Gene Coocurrence
Set type: genes that most often occur with a transcription factor in gene lists submitted by users
Resource: http://amp.pharm.mssm.edu/Enrichr

Genes (299):
SERPINE1 KIF5C ZNF766 VCAN FN1 KIT NEDD9 SLC16A14 LGALSL KCNMB3 ZNF506 ZNF600 MEST PBX1 ZNF382 ITGB8 PCDHB16 PLAG1 ZNF347 CADPS2 LRRN1 MECOM PDPK1 EPHA4 ABCB1
ZNF160 DDR2 HECA ZBTB20 ZNF665 PTX3 CPA4 DUSP10 H2AC6 CCND2 SLFN5 FAR2 RHOB IRS2 ID3 ZNF568 ZNF528 CITED2 TMTC1 HHAT DDIT4 AUTS2 HBP1 ZNF345 XAF1
SORBS1 SPP1 INSIG1 PDE4D ZNF836 H2BC21 PCMTD1 YPEL2 FLRT3 PLCB4 ZNF439 ZNF138 SEMA6A IFI44L CREBRF BHLHE40 ZNF85 NCOA3 ZFP82 ZNF585A ZNF608 ZNF844 PIK3IP1 ATOSA LIMCH1
CHEK2 SYTL2 OAS1 ZNF93 PAG1 JAG1 ADD3 ZNF606 SERPINB8 H2BC4 VWA5A PCDH9 KCNJ2 ARRDC4 BEX4 SLC2A12 VSIG2 TSC22D3 RHOU PIK3R3 GPNMB MDK SLC44A2 CYBRD1 DPYSL2
GBP2 ZNF577 ZNF43 RRM2B ALCAM MELTF EDN1 ZNF256 CXCL8 LIPG TP53INP1 DDX60 PDK4 ZNF253 ZMAT1 ZNF615 H2BC5 JUN COLEC11 HOOK1 ZNF793 ZNF91 DCLK1 ZIK1 RNF150
BMF SLC2A3 RORA MATN2 DUSP6 DUSP4 PCDHGA5 SESN3 ZNF880 MX1 ZNF711 LGALS12 CEMIP2 SULF2 AASS ABCA1 TGFBR3 BTG2 SLC7A11 PRKCSH TGFB2 PRICKLE1 FRY NELL2 MLLT11
KLHL24 ZNF254 BMP4 BAMBI FILIP1L ZNF302 SPRY2 NEGR1 NRCAM DUSP5 CLSTN2 NAV2 PRUNE2 ZNF594 SORL1 IGFBP5 ZNF667 ZNF681 IFI44 CPAMD8 ZNF14 SSBP2 BEX1 AKAP12 ENPP2
TXNIP SLC40A1 LCOR PCDH7 THBS1 DUSP1 ATF3 HOOK2 LIFR THRB GPI SAMD9L SHISA2 PDGFD ZNF135 YPEL1 CDKN1A ZNF404 CYP1B1 ZNF300 CXCR4 TMTC2 GBP3 ZNF486 TRIM2
ZNF415 ID1 ZNF607 CCL2 POPDC1 PKIB PXDN QPCT ZC3H6 SELENOP EGR1 IFIT3 AMIGO2 LRIG1 PIGU FOS PEG10 CCNG2 FZD9 MYLK GDPD1 MAP1B ZSCAN18 ZNF420 TOX
DLC1 ZNF772 DACT1 NEURL1 FNBP1L SGK3 CLGN IGF1R CHD6 AFF3 ZNF471 NCALD SLC16A9 ZNF285 ATL1 SAMD9 SOX4 MYC SMIM29 ZNF542P FAM171B ZNF626 ZNF429 ARHGAP42 AR
ANGPTL4 MYO5C ID2 FBXO32 PTP4A3 FGFR1 ZNF571 ARRDC3 RGS2 NPR3 SLIT2 ZNF682 ZNF570 ZNF701 ZNF677 AURKB ZNF737 GEM FMO4 SERPINI1 IFI6 BCL11A AKR1C3 GDF15 ZNF480
ZNF470 PLEKHA6 NR4A2 ATP8A1 IFIT1 ZFP14 ENPP5 SOCS2 RIGI ZNF117 BACH2 ZNF350 ZNF83 MLF2 NBEA CXCL10 PLCB1 ASNS SATB1 TCF4 MAP2 CPE CREB5 ZNF493
